Organism: Homo sapiens
Source: Enrichr library Rare Diseases GeneRIF Gene Lists
Set type: genes associated with a disease
Resource: https://www.ncbi.nlm.nih.gov/gene/about-generif

Genes (76):
- ABCB1 (ATP binding cassette subfamily B member 1)
- ADK (adenosine kinase)
- ADORA2A (adenosine A2a receptor)
- AGER (advanced glycosylation end-product specific receptor)
- ALDH5A1 (aldehyde dehydrogenase 5 family member A1)
- ALDH7A1 (aldehyde dehydrogenase 7 family member A1)
- ASIC1 (acid sensing ion channel subunit 1)
- ASIC2 (acid sensing ion channel subunit 2)
- ATF5 (activating transcription factor 5)
- ATN1 (atrophin 1)
- ATP1A3 (ATPase Na+/K+ transporting subunit alpha 3)
- BDNF (brain derived neurotrophic factor)
- CACNA1A (calcium voltage-gated channel subunit alpha1 A)
- CASP2 (caspase 2)
- CHD2 (chromodomain helicase DNA binding protein 2)
- COL4A1 (collagen type IV alpha 1 chain)
- CTLA4 (cytotoxic T-lymphocyte associated protein 4)
- CXCL13 (C-X-C motif chemokine ligand 13)
- CXCR5 (C-X-C motif chemokine receptor 5)
- CYP2C19 (cytochrome P450 family 2 subfamily C member 19)
- CYP2C9 (cytochrome P450 family 2 subfamily C member 9)
- DNM1L (dynamin 1L)
- DOCK3 (dedicator of cytokinesis 3)
- ENO2 (enolase 2)
- FOXO3 (forkhead box O3)
- GABRG2 (gamma-aminobutyric acid type A receptor subunit gamma2)
- GAD1 (glutamate decarboxylase 1)
- GRIN2A (glutamate ionotropic receptor NMDA type subunit 2A)
- GRIN2D (glutamate ionotropic receptor NMDA type subunit 2D)
- GRM2 (glutamate metabotropic receptor 2)
- GRM3 (glutamate metabotropic receptor 3)
- HIF1A (hypoxia inducible factor 1 subunit alpha)
- HMGB1 (high mobility group box 1)
- IL1B (interleukin 1 beta)
- KCNA2 (potassium voltage-gated channel subfamily A member 2)
- KCNH1 (potassium voltage-gated channel subfamily H member 1)
- KCNIP3 (potassium voltage-gated channel interacting protein 3)
- KCNJ10 (potassium inwardly rectifying channel subfamily J member 10)
- KCNQ2 (potassium voltage-gated channel subfamily Q member 2)
- LGI1 (leucine rich glioma inactivated 1)
- MANF (mesencephalic astrocyte derived neurotrophic factor)
- MECP2 (methyl-CpG binding protein 2)
- MIR134 (microRNA 134)
- MIR146A (microRNA 146a)
- MIR181A1 (microRNA 181a-1)
- MMP9 (matrix metallopeptidase 9)
- MT-CO1 (mitochondrially encoded cytochrome c oxidase I)
- MT2A (metallothionein 2A)
- NFE2L2 (NFE2 like bZIP transcription factor 2)
- NTRK2 (neurotrophic receptor tyrosine kinase 2)
- P2RX7 (purinergic receptor P2X 7)
- PCDH19 (protocadherin 19)
- PDGFRB (platelet derived growth factor receptor beta)
- PDYN (prodynorphin)
- PGF (placental growth factor)
- PLCG1 (phospholipase C gamma 1)
- PNPO (pyridoxamine 5'-phosphate oxidase)
- POLG (DNA polymerase gamma, catalytic subunit)
- RAC1 (Rac family small GTPase 1)
- REST (RE1 silencing transcription factor)
- RORA (RAR related orphan receptor A)
- SCARB2 (scavenger receptor class B member 2)
- SCN1A (sodium voltage-gated channel alpha subunit 1)
- SCN2A (sodium voltage-gated channel alpha subunit 2)
- SERPINI1 (serpin family I member 1)
- SLC1A2 (solute carrier family 1 member 2)
- SMC1A (structural maintenance of chromosomes 1A)
- SOCS1 (suppressor of cytokine signaling 1)
- SPAST (spastin)
- TBC1D24 (TBC1 domain family member 24)
- TIMP1 (TIMP metallopeptidase inhibitor 1)
- TLR4 (toll like receptor 4)
- TRPC3 (transient receptor potential cation channel subfamily C member 3)
- TRPC6 (transient receptor potential cation channel subfamily C member 6)
- UCHL1 (ubiquitin C-terminal hydrolase L1)
- YBX1 (Y-box binding protein 1)

Gene list: Status epilepticus
